Organism: Drosophila melanogaster
Source: Gene Ontology annotations
Aspect: biological process
Evidence codes: IMP mutant phenotype

Genes annotated directly (2):
- polo (polo): involved in, IMP PMID:23136393
- mael (maelstrom): involved in, IMP PMID:23136393

GO term: oocyte fate commitment
The process in which the developmental fate of a cell becomes restricted such that it will develop into an oocyte.
Identifier: GO:0048600
Parent terms: is a developmental process involved in reproduction; is a cell fate commitment; part of oocyte differentiation
